MP_INTERNAL_HEMORRHAGE
Mus musculus, MSigDB 2026.2.Mm, Mammalian Phenotype Ontology

blood loss in the interior of the body due to vessel rupture or dysmorphology

Exact source: MP:0001634

Members (382):
Abca1, Abca3, Abcb4, Abi1, Ace2, Acsl5, Actn4, Acvrl1, Adam17, Adamts1, Adamts3, Adar, Adcy9, Adgra2, Adgrg6, Adgrl4, Adig, Adm, Aggf1, Alg3, Alkbh1, Alpl, Ankrd17, Anxa7, Ap3b1,
Apaf1, Apc, App, Aqp3, Arhgap31, Arid4a, Arpin, Atox1, Atp1b1, Atp7a, Awat2, B3gnt6, Birc6, Braf, C1galt1, C1galt1c1, C9orf72, Cacna1c, Carm1, Casp8, Casp9, Cbfb, Ccdc134, Ccdc85c, Ccm2,
Ccr2, Cd109, Cd36, Cdh26, Cep41, Cfap54, Cfh, Chd2, Chtop, Clec1b, Clec5a, Clic5, Cog6, Col18a1, Col1a1, Col2a1, Col4a1, Col4a3, Commd9, Cpt2, Crebbp, Crhr1, Crim1, Csmd3, Ctnnb1,
Cx3cr1, Cxadr, Cxcl12, Cxcr4, Cycs, Cyp11a1, Cyp19a1, Dnase1l2, Dnm1l, Dpp4, Dsg2, Dzank1, E2f5, Eef1d, Efna5, Eif4ebp3, Eng, Ep300, Epcam, Epha3, Erg, Esr1, Evc2, F10, F13a1,
F2, F2r, F3, F5, F7, F9, Fadd, Faim, Fanca, Fas, Fbln1, Fbn1, Fbxl5, Fbxo41, Fbxw7, Fermt3, Fes, Ffar2, Fga, Fgf16, Fgg, Fgl2, Fkbp1a, Fli1, Flt4,
Foxc1, Foxc2, Foxf1, Foxp3, Foxs1, Fras1, Fshr, Fut8, Fzd4, G3bp1, Gab1, Gfi1b, Ggcx, Git1, Gldc, Glrx3, Gne, Gpr4, Grhl3, Grin1, Grip1, Gt(ROSA)26Sor, Gtf2i, Gtf2ird1, Gulo,
Gys1, Hacd2, Hacd3, Hand1, Hdac7, Hdac8, Heg1, Hgf, Hnrnpd, Hopx, Hsf2, Hspa5, Hspg2, Ifnar1, Ift140, Igf2r, Ikbkb, Ikbkg, Il18, Il2, Il6st, Inha, Ino80c, Inpp5d, Inpp5e,
Itga2b, Itga4, Itga7, Itgav, Itgb3, Itgb8, Jag1, Jam3, Jup, Kctd1, Kdm2b, Kdm3a, Kif27, Kif6, Kirrel1, Kitl, Klf2, Kpna1, Krt18, Krt8, Lama4, Lamc1, Lats1, Lats2, Lemd2,
Lif, Llgl1, Lmf1, Lox, Lpar4, Lpcat1, Lrp1, Lrsam1, Lyplal1, Lyz2, Lztr1, M6pr, Mafb, Man1a2, Map2k4, Map3k8, Map3k9, Mapk7, Med30, Mgat2, Mgp, Mia3, Mlst8, Mmp10, Mmut,
Morc2a, Mrtfb, Msi1, Msi2, Muc13, Muc2, Mus81, Myd88, Myh10, Myo18b, Naa10, Naca, Ndufs4, Neurl4, Nf1, Nfatc1, Nfe2, Nfe2l2, Nhlh2, Nlrp6, Nme5, Nos3, Nphs2, Nr1h3, Nsg1,
Ntf3, Ntrk3, Odad3, Parl, Pcnt, Pdgfa, Pdgfrb, Pfkfb4, Pglyrp1, Pglyrp2, Pglyrp3, Pglyrp4, Pik3ca, Pilra, Pkd1, Pkp2, Plat, Plcg2, Pld4, Plg, Plod3, Plxnd1, Pnpla6, Polb, Por,
Prdm1, Prdx6, Prmt7, Proc, Pros1, Prrc2b, Psen1, Psen2, Ptger4, Ptk2, Ptpn9, Rabl2, Rala, Ramp2, Rasa3, Rb1cc1, Rbp4, Rbpms, Reck, Rela, Relb, Rhbdf1, Rheb, Rhoj, Rpgrip1l,
Rspo2, Rtel1, Runx1, Runx1t1, Ryk, Scg5, Sec23a, Serpinc1, Serpine1, Sh3pxd2b, Slc12a2, Slc23a2, Slit3, Smg1, Socs7, Spty2d1, Ssr2, Stxbp5l, Suco, Sufu, Syk, T, Tab1, Tab2, Tbk1,
Tbx3, Tcf21, Tcf7l1, Tdg, Tek, Tfpi, Tgfb1, Tgfb3, Tgfbr1, Tgfbr2, Thbs1, Ticam1, Timp1, Tll1, Tlr2, Tlr4, Tmem145, Tmem163, Tmem94, Tmsb4x, Tnfrsf21, Tnnt3, Tonsl, Traf7, Trappc9,
Trp53bp2, Trp73, Tsc2, Tspan12, Tulp3, Twist1, Twsg1, Ube3b, Ube4b, Ulk4, Usp18, Vcan, Vegfa, Vezf1, Vipr1, Vkorc1, Vstm2a, Vwf, Wasf2, Wdr4, Wdr91, Wnk1, Wnt7b, Wt1, Xiap,
Ybx1, Ypel3, Zbtb20, Zfand5, Zfp36l2, Zfp385a, Zhx3
